Organism: Homo sapiens
Source: Enrichr library PFOCR Pathways 2023
Set type: genes read from a pathway figure of a published paper
Resource: https://pfocr.wikipathways.org/

Genes (13):
- ANGPTL4 (angiopoietin like 4)
- APC (APC regulator of Wnt signaling pathway)
- ATM (ATM serine/threonine kinase)
- BAX (BCL2 associated X, apoptosis regulator)
- BCL2 (BCL2 apoptosis regulator)
- CCN2 (cellular communication network factor 2)
- EGFR (epidermal growth factor receptor)
- ID1 (inhibitor of DNA binding 1)
- ID2 (inhibitor of DNA binding 2)
- ID3 (inhibitor of DNA binding 3)
- MYC (MYC proto-oncogene, bHLH transcription factor)
- RAD17 (RAD17 checkpoint clamp loader component)
- XIAP (X-linked inhibitor of apoptosis)

Gene set: PMC7825147 F2
Study: PMC7825147
